Transcription factor: ZNF98 (zinc finger protein 98)
Species: Homo sapiens
Database: ChEA3 tissue library, liver
Content: genes co-expressed with the factor in samples of this tissue

Co-expressed genes (299):
FGF7P1 PHF12 FBXL20 ANKRD30A MLLT6 ANKRD30B TMEM63C RP11-578F21.4 RP11-483E23.2 NXPH1 ERBB2 RP11-560O20.1 RP11-2G17.1 CDK12 CYP4Z2P ZMAT4 SSH2 TFAP2A RSKR ALDH3B2 SUSD2 SEPHS1P1 PROCA1 GOLGA8F MTCYBP28
RP11-184J23.2 ZNF209P IKBKB TPO PDZD2 MUC6 PIP4K2B POTEI BLTP2 VN1R53P GPR179 CFAP53P1 GIT1 MED1 LMX1B TRAF4 GRIK1 PROB1 NUFIP2 OR52X1P NUP155 CPLANE1 FAM222B PCGF2 LLNLR-304A6.2
RP11-97N10.1 AC018865.5 GRAMD4P8 NLK AC006449.1 AC006449.2 ELAPOR1 RPS20P22 RASEF AC012513.4 OR2W6P IRGM KAT6A SUPT6H ATAD5 CTD-2046J7.1 KRT18P47 ITIH6 RAB6C RAD9A PKNOX2 OR4F13P KB-1562D12.2 HNRNPA1P14 RP11-64C12.7
KMT2D LA16C-431H6.6 ARFGEF3 STARD3 POLR2J3 SLC25A39P1 C1QBPP2 MYO18A ORC4 ATP8A2P1 BTG3P1 RP11-346M5.1 GREB1 HLA-V SYNE2 OR4K12P PGAP3 FAM220BP RP11-82O19.2 N4BP3 RP11-797H7.1 ABCC12 GNRHR2 TMEM161BP1 LASP1
INPP4B ZNF492 ZNF257 RPL21P129 ZNF91 SPDYE16 ARHGAP40 RUNX1 ESR2 MTCL2 INPP5J IRX5 SPDEF YJEFN3 TBC1D8B TMEM212 SRCAP KRTAP12-4 DPRXP4 GLRA3 CFAP54 DROSHA ZNF99 C4orf36 NACA2
NEDD4 RPSAP66 POM121L6P RP11-288G3.3 GOSR1 RP11-823P9.3 CDRT15P5 MCFD2P1 ZNF726 FTO RP11-5A11.2 RPL31P54 CTD-2272D18.2 SCAND3P1 RP11-505K9.3 AC018867.1 RPS18P6 KRTAP4-16 RP11-747H7.1 ACBD7 MTND2P13 CAPN13 ZNF793 TULP4 ZNF609
YLPM1 RPL3P1 CRLF3 RP1-138B7.6 TACC1P1 RP11-402K9.1 RP11-124L9.1 THAP12P2 ASTN2 SPDYE3 PBX1 SLC35E3 NSD3 TRPS1 MTND5P15 CASP1P2 CLEC19A KCTD9P5 USP9YP21 C1orf159 SYNPR RPL7AP14 GATA3 ERAL1 ZNF135
GRPR FGFR1 SLCO6A1 ARID1A RP11-153M7.3 RPL5P35 ZNF107 HERC2P5 FAHD2P1 SPC25 RP11-684B2.5 RP11-144L1.8 HERC2P8 OPHN1 SPTLC2 MYO6 SRCIN1 OR10V3P RBM28 ZBTB25 SLC9A4 VN1R87P RP11-191A15.1 OR3A4P SNRPCP4
PAICSP6 AC073065.3 ESRRB ZNF431 RP11-345K20.2 OFD1P17 RP11-353H3.1 XKR9 LRRTM4 AC017081.1 AC017081.3 ZFP64 COPS8P2 ARHGAP8 MTND2P5 KAT6B TEFM ASB3 MTCYBP32 RP11-124L9.2 RP11-116B19.2 TAOK1 POU1F1 SYT2 RP11-497H16.5
KLHL33 WSB1 PHKBP1 SLC22A14 LETM2 SIPA1L3 RP11-114M1.3 ZNF680P1 CRYBB2P1 AC007040.11 CASZ1 RP1-272E8.2 SIDT1 RP11-274B21.2 WDPCP ODF2L ZNF552 RP11-162I7.2 POLN ZC3H14 DCAF10 GSG1 KLF8 WDR70 AC010731.6
TXNP6 NLRP5 PCDHB9 USP17L7 CRYGD SLC4A8 KCNK6 ZNF595 NCOA6 AKAP5 ZNF737 AC005176.2 CYSLTR1 IZUMO2 MBD6 MSANTD1 PRDM2 HCAR1 CELSR2 ARHGEF38 AC003682.17 CELSR1 RP5-1000K24.2 TFAP2B ZNF101
ANKMY1 ZNF732 RP11-173M1.3 MYB CYB5R5 RP11-47G4.1 NUTM2B ZNF562 IGKV1OR9-2 RP11-1023L17.2 MIPOL1 RP11-688H10.1 AC131263.1 RP11-10O17.1 PGR MTND5P19 MSH4 MCF2L LLNLF-176F2.1 FAM241A SLC2A11 BNIP3P32 PCDHGA5 HTN1
